Organism: Homo sapiens
Source: DSigDB
Evidence: text mining of abstracts

Genes named with it (2):
- MAOA (monoamine oxidase A): PMID 20445015, 23611731, 22070517, 23934742, 23410524
- MAOB (monoamine oxidase B): PMID 22549121, 25092999, 22665997, 23868641, 23888750, 22960850

Compound: Phenelzine sulfate
